# 11-cis retinal binding (GO:0005502)

Organism: Mus musculus
Source: miEAA, GO Annotations indirect mature

microRNAs (5):
- mmu-miR-208a-5p
- mmu-miR-335-3p
- mmu-miR-9-5p
- mmu-miR-186-5p
- mmu-miR-693-3p
